GeDiPNet 2023
Organism: Homo sapiens
Source: Enrichr
Each entry lists genes associated with a disease.

## Hypobetalipoproteinemia
Genes: DOCK7, MYLIP, NPC1L1, MTTP, APOC3, ANGPTL3, PCSK9, APOB

## Tumor Of Rete Testis
Genes: ERCC1, ATF7IP, BAP1, KITLG, ERCC4, DMRT1

## Thoracic Dysplasia
Genes: DYNC2I2, WDR19, IFT172, NEK1, WDR35, DYNC2I1

## Motor Neuron Disease
Genes: PRDX3, TBK1, VIM, NEK1, PNPLA6, TARDBP, SOD1, OPTN

## Thoracolumbosacral Spina Bifida Aperta
Genes: VANGL2, VANGL1, MTHFD1, MTHFR, FUZ, TBXT

## Thoracolumbosacral Spina Bifida Cystica
Genes: VANGL2, VANGL1, MTHFD1, MTHFR, FUZ, TBXT

## Thymus Neoplasms
Genes: CD274, KIT, CHEK2, AKT1, PTEN, HRAS, TP53

## Thymic Carcinoma
Genes: BAP1, CYLD, CDKN2A, KIT, PBRM1, HRAS, TP53

## Thyroid Agenesis
Genes: PAX8, FOXE1, KAT6B, NKX2-1, SLC26A4, NKX2-5, TSHR

## Hyperostosis Of Skull
Genes: HHAT, OSTM1, ALMS1, GNAS, LRP5, SOST

## Periventricular Heterotopia
Genes: ARFGEF2, ERMARD, FLNA, NEDD4L, FAT4, DCHS1

## Bernard Soulier Syndrome
Genes: CHRNE, GP1BB, GP1BA, SEPTIN5, GP9

## Thyrotoxic Periodic Paralysis
Genes: GABRA3, CACNA1S, AAMDC, DCHS2, KCNJ18, HLA-DPA2

## Tooth Development And Eruption Disorder
Genes: FOXP1, WNT10A, CACNA1S, NOL11, ARHGAP15

## Hypodontia Oligodontia With Orofacial Cleft
Genes: FOXP1, WNT10A, CACNA1S, NOL11, ARHGAP15

## Silver-Russell Syndrome
Genes: CDKN1C, PLAG1, HMGA2, IGF2, H19

## Fahr`s Syndrome
Genes: PDGFRB, MYORG, SLC20A2, PDGFB, XPR1

## Multiple Pterygium Syndrome
Genes: CHRND, CHRNA1, MYH3, RYR1, CHRNG, TPM2, RAPSN, NEB

## Treatment Related Secondary Malignancy
Genes: CSF3, GSTM1, DAPK1, RARA, RAD9A, PML

## Cerebellar Cortical Atrophy
Genes: MYO5A, SC5D, PPT1, TPP1, PLA2G6, SIL1, PLAA, SHANK3

## Trichotillomania
Genes: SLITRK1, TRAF7, PTCH1, PHIP, HOXB8, SHANK3

## Hereditary Spherocytosis
Genes: SPTA1, CAD, EPB42, SLC4A1, ANK1, SPTB, UMPS, DHODH

## TUMOR PREDISPOSITION SYNDROME
Genes: BAP1, BRCA2, PALB2, MRE11, PMS2

## Ventricular Septal Hypertrophy
Genes: MYBPC3, MYL2, SYNE1, GLA, GYG1, BSCL2

## Megakaryocytic Leukemia
Genes: BIRC5, PTEN, JAK3, GATA1, TP53

## Breast Hyperplasia
Genes: LDHB, SLC2A1, CA9, HIF1A, STAT5A

## Limited Systemic Sclerosis
Genes: IRF5, CAV1, CCR6, KIAA0319L, CCN2, HLA-DRB1

## Turner Syndrome
Genes: CAT, NOS2, SOD1, GH1, SOD2

## Tyrosinemia
Genes: TAT-AS1, TAT, HPD, SLC25A13, FAH

## Somatotroph Adenoma
Genes: AIP, PRL, GNAS, GPR101, GH1

## Upper Thoracic Spina Bifida Aperta
Genes: VANGL2, VANGL1, MTHFD1, MTHFR, FUZ, TBXT

## Upper Thoracic Spina Bifida Cystica
Genes: VANGL2, VANGL1, MTHFD1, MTHFR, FUZ, TBXT

## Tubulointerstitial Kidney Disease
Genes: MUC1, HNF4A, UMOD, HNF1B, REN

## Urinary Bladder Diseases
Genes: CHRM3, RASSF1, TIMP3, INS, VIP

## Motor And Sensory Neuropathy
Genes: EGR2, PRX, AMACR, MPZ, RFC1, PMP22

## Macular Edema
Genes: PEX1, NDP, PRPF31, TREX1, NR2E3, VEGFA

## Hypochloremia
Genes: SARS2, SLC26A3, MAGED2, SLC12A1, BSND, CLCNKB, CLCNKA, KCNJ1

## Uveomeningoencephalitic Syndrome
Genes: IFNA2, IL23R, CYP2R1, FAS, HLA-DRB9, PTPN22, C1orf141, HLA-DRB1

## Gastrointestinal Neoplasms
Genes: BLM, APC, GDF15, ERBB2, SDHD, SDHB, SDHC, HIC1

## Multiple Small Medullary Renal Cysts
Genes: JAG1, CLCN5, TMEM67, RPGRIP1L, UMOD, CC2D2A

